LHX4 (LIM homeobox 4)
Homo sapiens, ChEA3 tissue library, cervix

Content: genes co-expressed with the factor in samples of this tissue

Co-expressed genes (300):
ZNF767P, CTA-246H3.11, EMSY, NBPF9, XXBAC-B562F10.11, HEMK2, NRBF2P5, CTD-2083E4.5, AMER1, SUGP2, ZNF852, MLLT10, RP11-718B12.5, RP11-767N6.2, PFN1P2, PIK3C2B, AL354822.1, RP4-800G7.3, ANKRD61, SETD5, CCNT1, ATP1B1P1, TSHZ2, RP11-553D4.2, TTC17,
CTD-2012J19.1, HNRNPH1P1, AC068279.3, RP11-359B20.1, NLK, GUCY2EP, RBMX2P3, RP11-241F15.3, INTS4P1, GOLGA2P5, WNK1, RP11-328C8.2, LA16C-431H6.6, RP4-814D15.1, POGZ, RP11-589M4.4, RP11-393I2.2, SEC31B, RP11-325E14.5, TCF20, RP3-389A20.5, RP11-504G3.4, POTEB, PDE8B, RP11-831F12.3,
QRSL1P3, CLUHP3, BNIP3P42, RP11-556O9.3, RP11-144H23.2, NANOGP5, RP13-225O21.5, SULT1C5P, TSEN2, PATE4, RP11-667M19.9, RP11-411G7.2, SHMT1P1, NEU3, HSPA8P14, PDE7A, RP11-457I16.4, SRRM2, SLC13A4, RP11-330C7.3, SPDYE3, RBM33, RPL7P14, RP11-241F15.10, PRDX3P2,
SPDYE8, PRSS48, NBPF19, CHMP4BP1, SOCS5P4, RP11-546B8.3, ORC2, CTD-2146O16.1, GABRE, RPL12P44, HDAC1P2, VDAC1P11, MBTD1, CTD-2017C7.3, MTND1P3, CYP4A22, RP11-162A12.3, AC007256.5, MTCYBP3, SIK2, MIX23P3, TTLL4, RP11-175P13.3, HIGD1AP16, SH3GL1P1,
AC023271.1, PSMG4, RP11-797H7.1, KCNIP3, PDE6C, USP32P2, RP11-731C17.1, EIF4BP5, RP11-662B19.1, ARL17A, RP11-170N16.2, EPPIN, PAICSP1, ZNF415P1, CCT7P1, SCUBE3, FCF1P7, ASB14, MRRF, RP11-247I13.6, PRDM15, AC002400.1, RP11-252I14.2, CTB-2L9.1, TSSK3,
RPS3P2, RPL7P57, AC004893.10, SPDYE21, PHB1P15, BTF3L4P1, NUTM1, SPDYE2, PLET1, RP11-8L18.2, MFSD1P1, POLH, COQ10BP2, OTUD3, RP4-800M22.2, NME9, RP11-325E5.4, KATNAL2, XYLB, CTD-2339M3.1, OCLM, UBE2CP1, RP11-95I19.2, CHCHD4P3, AKR1B15,
PTCD2, RCVRN, SNX18P3, RP5-916O11.3, POTED, ECHDC2, TMEM63A, U51561.1, RP5-1073F15.1, CTBP2P8, KIF25, ZNF445, EEF1B2P7, AC024560.3, TEX38, RP3-466I7.1, NUDT13, RP11-268I9.1, SYNGAP1, ZNF589, NR2C2, C1orf146, KIF24, LDHAL6FP, SH3BP5,
ZYG11A, RP11-619A10.1, MARK2P9, MSI2, SPTLC3, SORBS2, RPL26P9, ARPC4-TTLL3, EDDM3CP, ZNF343, NFIB, RP11-188C12.2, RP11-255A11.4, CAV3, TEAD1, TEX56P, OR5BH1P, DDX17, CTA-313A17.2, ZNF740, TCERG1, RP11-206F17.2, CBX3P5, RP11-572M11.2, RP11-82O19.2,
STIMATE-MUSTN1, RP11-212D19.5, RPS2P41, OR2W6P, FHIP1B, STARD8, AC013470.8, RP11-216N14.7, NBPF2P, BX072566.1, ALG3P1, PIEZO2, RP1-128O3.6, EPB41, SNX18P7, RP11-101O6.2, DRC2, AC010132.11, RCC2P6, NBPF20, EYA4, FTH1P24, KIAA1958, STK33, CTD-2228K2.2,
CTD-2583A14.11, OR7E117P, RP11-347C18.4, RP11-201O14.1, RP11-157J24.1, RPS15AP10, RP3-406A7.5, RP11-180P8.5, ANKRD39, RP11-526D8.7, MINDY4, INPP4A, RP11-764I5.1, RP11-624D20.1, ZNF124, SLC7A6, CYB5R5, EFHC1, ZBTB40, RP11-603J24.7, AADACL3, RLIMP2, WASH5P, MZT1P1, MSH5,
PHB1P21, RP11-167P22.4, RP11-382D8.3, RPL12P20, RP11-241J12.1, CELF1, KIAA0319L, H2AZP4, RP11-214K3.5, RPL32P3, SEPTIN7P1, TPM3P1, GCNT1P3, FBXL2, RP11-95J11.1, NPAP1, RAP1AP, AC073333.1, RPL36AP48, MS4A5, RP11-274J7.3, MAP2K4P1, RP4-809F4.1, AGO1, B4GALNT2,
RP11-9M16.3, STOX2, DCAF8, BOLA2P2, RP11-1060J15.3, REDIC1, RP11-325L12.5, KRT8P4, RP1-145M24.1, SH3GL1P2, DPRXP3, RP3-407E4.3, WDR70, OFD1P17, RP11-74D7.1, RP4-758J24.4, RAC1P7, AC007312.3, RP11-629O1.3, FAM221B, ZBTB5, POFUT3, WFDC12, AC114812.9, CTC-830E23.1
